hsa-miR-501-5p
Homo sapiens, Harmonizome dataset MiRTarBase microRNA Targets

Link: http://mirtarbase.mbc.nctu.edu.tw/php/detail.php?mirtid=MIRT007340
Set type: microRNA
Association: target gene-microRNA associations from low-throughput or high-throughput microRNA targeting studies
Measurement: association by data aggregation

Genes (10):
CDC6 EEF1A1 GAPDH HDGF HSP90AA1 HSP90AB1 LAMTOR5 RPS19 SFXN1 TAF15
